Disease: Nephroblastoma
Species: Homo sapiens
Database: DisGeNET, all sources
UMLS: C0027708
Class: Neoplastic Process

Score 0.3 or more (37):
- GPC3 (glypican 3)
- WT1 (WT1 transcription factor)
- BRCA2 (BRCA2 DNA repair associated)
- DICER1 (dicer 1, ribonuclease III)
- H19 (H19 imprinted maternally expressed transcript)
- TRIP13 (thyroid hormone receptor interactor 13)
- TRIM28 (tripartite motif containing 28)
- REST (RE1 silencing transcription factor)
- VHL (von Hippel-Lindau tumor suppressor)
- IGF2 (insulin like growth factor 2)
- TP53 (tumor protein p53)
- CDKN1C (cyclin dependent kinase inhibitor 1C)
- DIS3L2 (DIS3 like 3'-5' exoribonuclease 2)
- POU6F2 (POU class 6 homeobox 2)
- CTNNB1 (catenin beta 1)
- GPC4 (glypican 4)
- MYCN (MYCN proto-oncogene, bHLH transcription factor)
- AMER1 (APC membrane recruitment protein 1)
- CTCF (CCCTC-binding factor)
- SIX2 (SIX homeobox 2)
- DROSHA (drosha ribonuclease III)
- DGCR8 (DGCR8 microprocessor complex subunit)
- MLLT1 (MLLT1 super elongation complex subunit)
- SIX1 (SIX homeobox 1)
- ASXL1 (ASXL transcriptional regulator 1)
- COL6A3 (collagen type VI alpha 3 chain)
- MAX (MYC associated transcriptional regulator X)
- MAP3K4 (mitogen-activated protein kinase kinase kinase 4)
- NONO (non-POU domain containing octamer binding)
- PAX2 (paired box 2)
- TTN (titin)
- ARID1A (AT-rich interaction domain 1A)
- GLIPR1 (GLI pathogenesis related 1)
- BCOR (BCL6 corepressor)
- XPO5 (exportin 5)
- BCORL1 (BCL6 corepressor like 1)
- PALB2 (partner and localizer of BRCA2)

Score 0.1 to 0.3 (44):
- LIN28A (lin-28 RNA binding posttranscriptional regulator A)
- BMP7 (bone morphogenetic protein 7)
- PAX6 (paired box 6)
- PIK3CA (phosphatidylinositol-4,5-bisphosphate 3-kinase catalytic subunit alpha)
- NR5A1 (nuclear receptor subfamily 5 group A member 1)
- SRY (sex determining region Y)
- KCNQ1OT1 (KCNQ1 opposite strand/antisense transcript 1)
- PTCH1 (patched 1)
- NR0B1 (nuclear receptor subfamily 0 group B member 1)
- KCNQ1 (potassium voltage-gated channel subfamily Q member 1)
- WWOX (WW domain containing oxidoreductase)
- BUB1B (BUB1 mitotic checkpoint serine/threonine kinase B)
- TRIM37 (tripartite motif containing 37)
- ZFPM2 (zinc finger protein, FOG family member 2)
- CDC73 (cell division cycle 73)
- H19-ICR
- ABL1 (ABL proto-oncogene 1, non-receptor tyrosine kinase)
- BCL2 (BCL2 apoptosis regulator)
- BUB1 (BUB1 mitotic checkpoint serine/threonine kinase)
- CAT (catalase)
- DLG2 (discs large MAGUK scaffold protein 2)
- ERBB2 (erb-b2 receptor tyrosine kinase 2)
- EWSR1 (EWS RNA binding protein 1)
- EXT2 (exostosin glycosyltransferase 2)
- FLT3 (fms related receptor tyrosine kinase 3)
- GATA4 (GATA binding protein 4)
- HLA-A (major histocompatibility complex, class I, A)
- MAP3K1 (mitogen-activated protein kinase kinase kinase 1)
- NHS (NHS actin remodeling regulator)
- SOX9 (SRY-box transcription factor 9)
- VAMP7 (vesicle associated membrane protein 7)
- TCN2 (transcobalamin 2)
- PAX8 (paired box 8)
- BUB3 (BUB3 mitotic checkpoint protein)
- CEP57 (centrosomal protein 57)
- HDAC4 (histone deacetylase 4)
- CHEK2 (checkpoint kinase 2)
- SETBP1 (SET binding protein 1)
- PHF21A (PHD finger protein 21A)
- WT1-AS (WT1 antisense RNA)
- DMRT3 (doublesex and mab-3 related transcription factor 3)
- ALX4 (ALX homeobox 4)
- NSD1 (nuclear receptor binding SET domain protein 1)
- PCSK9 (proprotein convertase subtilisin/kexin type 9)

Score below 0.1, mostly text-mined (504):
CD34, ABCB1, LINC01194, KTWS, EGFR, IGF1R, NCAM1, NPM1, WT4, RUNX1T1, EGR1, IGF1, KRAS, STAT3, VEGFA, TBC1D9, MIR193A, AKT1, BCR, BRCA1, HRAS, KIT, CITED1, MTTP, PTEN,
APC, AR, BDNF, RUNX1, CCN2, DES, ESR1, HSPA4, IFNG, MDK, KMT2A, PIK3CB, PIK3CD, PIK3CG, PODXL, REN, RPL10, TP73, VIM, PRDM2, NPHS2, EMG1, SYNPO, AMH, CDH1,
CDKN2A, CYP19A1, HGF, HTC2, MYH11, CCN3, PLXNA1, PTGS2, RARA, RBBP7, RET, RRM1, PMEL, STIM1, TOP2A, PHOX2B, NES, RASSF1, MEG3, ARHGAP24, MUC16, ACTN4, AFP, JAG1, ALDH1A1,
CCND1, BRAF, CALB2, CASP8, CD14, CDH11, CEACAM5, CEBPA, CRABP2, E2F3, EZH2, FSHB, GATA1, GATA2, GLI1, HIF1A, CCN1, LMO1, LMX1B, SMAD4, ABCC1, MTHFR, NFE2L2, NOTCH1, NRAS,
SLC67A1, PCNA, PDGFA, ABCB4, PRKCA, MAPK3, PRTN3, RPE65, SCT, STAT1, MAP3K7, TRBV20OR9-2, TERT, TGFA, TGFB1, NKX2-1, NR2C2, UVRAG, WT2, HMGA2, FZD7, RECK, TP63, PROM1, MAPK8IP1,
CTR9, MVP, EFS, CIB2, CKAP4, PRAME, CD274, IL22, IGF2-AS, WNT4, TET2, SALL4, HACE1, MIB1, BAALC, PPP1R2C, LIN28B, MIR140, MIR15A, MIR21, MIR361, MIR483, IH, LINC00673, DEL11P13,
H3P10, ACVR2B, ADAR, PARP1, ALK, ANXA5, APRT, KLK3, FASLG, AREG, ATF3, BAK1, BARD1, BCL2A1, OPN1SW, BCS1L, BMP2, BMPR1A, TSPO, CA9, CALCA, CALR, CASP3, RUNX3, CBFB,
CD80, CD38, CD40LG, CD44, CD59, ADGRE5, CD151, CDH13, CDK4, CDKN2B, CDKN3, CDX1, CHRM3, CHUK, COL4A1, COL11A2, CRP, CSF2, CSF3, CSF3R, CTNNA1, CYP27B1, BRINP1, DCC, DDX1,
DNASE1, DNMT3A, ATN1, EGR2, EGR3, EPHA2, ENO2, EPHB2, ERCC2, ETS1, EYA1, FANCB, FEN1, FGF3, FGF8, FH, FLI1, FLII, FN1, FUT4, GABPA, GAPDH, GDNF, GLRA2, MSH6,
GUSB, HBB, HCRTR1, HDAC1, HLA-C, HLA-DQA1, HNRNPL, HOXB4, HOXD10, HSPA1A, HSPA1B, HSP90AA1, HSP90AA2P, IRF8, IFI16, IFNB1, IGF2R, IL2, IL4, IL6, IL15, IL17A, INS, INSR, ITGAX,
JAK2, KDR, KRT7, LAMB2, LHCGR, LHX1, LMO2, LSAMP, SMAD2, MCM2, MDM4, MEIS1, MET, MFAP1, CD99, MIP, MKI67, MLH1, MPZ, MRC1, MSH3, MSX1, MUC1, MUC4, MYOD1,
NAP1L4, NEFL, NF2, NGF, NGFR, NKX6-1, NNAT, NPY, NPHP1, NPHS1, ROR1, OGG1, SERPINE1, PAWR, PAX3, PAX5, PBX2, PDGFRB, PECAM1, SERPINF1, PFN1, PGR, PHB1, PHF2, PIK3R1,
PKHD1, PLAG1, PLCG2, PMS2, PON1, PPBP, PPP2R1A, PTPA, PRM1, PTH, PTN, PTPRC, RAP1A, RB1, RBP2, RFC1, RGS4, S100A4, SALL2, SALL1, SET, SFRP1, SRSF1, SHMT1, STIL,
SIX3, SLC2A1, SLC2A3, SMTN, SLC5A5, SLC8A1, SLC19A1, SNAI2, SMARCB1, SOD1, SPI1, SPP1, SRD5A2, SRF, SRPK1, STK11, TAL1, TBXA2R, HNF1A, HNF1B, TERF1, TERF2, TH, THBD, THBS1,
THOP1, THY1, TIMP1, TIMP4, TSPAN7, TSC2, TSG101, PHLDA2, TTF1, TTK, VDR, WNT5A, ZBTB16, ZNF224, CXCR4, FZD5, DEK, RASSF7, FXR1, WT3, MIA, BAP1, FZD1, MKNK1, AKR1C3,
BECN1, MBTPS1, RNMT, DLK1, CFLAR, HDAC3, CCNA1, RTL8C, F2RL3, ARHGEF1, FIBP, S1PR2, KLF4, VPS4B, RIN1, RGS6, PIEZO1, RNF40, HDAC6, HDAC5, MSLN, SPRY1, IRX5, NDC80, BASP1,
FRS2, SMR3B, BLCAP, RAB40B, CORO1A, PTP4A3, USP18, KLHL2, PHLDA1, DKK1, NCOA6, ATG4B, DTX4, QPRT, CD2AP, NIPBL, SOSTDC1, IBTK, TES, FBXW8, AATF, ELP4, HAVCR1, LAMP3, BBS9,
HPGDS, SGSM3, HTRA2, KLF15, CTNNA3, ADGRE2, NOX4, SYCP3, PLCE1, NCKIPSD, PIAS4, SLC38A2, KRT20, PAF1, CRLS1, QRSL1, FBXW7, PCDHA@, PNPLA2, INTS2, SEMA6A, WFDC1, IL21, MARCKSL1, IRX3,
WLS, CMIP, PRAM1, DLGAP1-AS2, C19orf48P, KRT88P, LINC00473, MTDH, SAT2, WTIP, OSR1, CLYBL, APOBEC3A, AMER2, NAPSB, LUZP2, SOX2-OT, PWAR4, LIAT1, MIR130B, MIR141, MIR144, MIR155, MIR16-1, MIR192,
MIR195, MIR199B, MIR19B1, MIR200C, MIR203A, MIR204, MIR215, MIR23A, MIAT, MIR370, MIR429, SNHG6, LINC00273, MIR539, MIR562, MIR572, MIR590, MIR600, MIR613, RNA18SN5, MIR190B, EOLA1-DT, CD24, MIR1270, MIR1180,
SOX21-AS1, APOBEC3A_B, LINP1, H3P47
